Gene set: SARS coronavirus RNA-dependent RNA polymerase (gene: orf1ab) from Virus-Host PPI P-HIPSTer 2020
Species: Homo sapiens
Database: Enrichr library COVID-19 Related Gene Sets 2021
Set type: gene sets from coronavirus studies: infection signatures, host interactors and screen hits
Resource: https://maayanlab.cloud/covid19/

Genes (9):
- CDK2 (cyclin dependent kinase 2)
- GRB2 (growth factor receptor bound protein 2)
- ISG15 (ISG15 ubiquitin like modifier)
- TRIB3 (tribbles pseudokinase 3)
- UBB (ubiquitin B)
- UBC (ubiquitin C)
- YWHAB (tyrosine 3-monooxygenase/tryptophan 5-monooxygenase activation protein beta)
- YWHAG (tyrosine 3-monooxygenase/tryptophan 5-monooxygenase activation protein gamma)
- YWHAZ (tyrosine 3-monooxygenase/tryptophan 5-monooxygenase activation protein zeta)
